Phenotype: Pseudoepiphyses of hand bones
Species: Homo sapiens
Database: Human Phenotype Ontology gene annotations
Identifier: HP:0004288
Parent terms: is a Abnormal hand epiphysis morphology; is a Pseudoepiphyses
Child terms with annotated genes: Metacarpal pseudoepiphysis (11); Pseudoepiphyses of the phalanges of the hand (5)

Genes with this phenotype in their diseases (2):
- ERI1 (exoribonuclease 1): Hoxha-Aliu syndrome (OMIM:620662, 1/1)
- NKX3-2 (NK3 homeobox 2): spondylo-megaepiphyseal-metaphyseal dysplasia (OMIM:613330, 3/3)

Further genes annotated to more specific terms (15):
- BMPR1B (bone morphogenetic protein receptor type 1B)
- COG4 (component of oligomeric golgi complex 4)
- CPLX1 (complexin 1)
- CTBP1 (C-terminal binding protein 1)
- FGFRL1 (fibroblast growth factor receptor like 1)
- GDF5 (growth differentiation factor 5)
- KCNH1 (potassium voltage-gated channel subfamily H member 1)
- LETM1 (leucine zipper and EF-hand containing transmembrane protein 1)
- NPR3 (natriuretic peptide receptor 3)
- NSD2 (nuclear receptor binding SET domain protein 2)
- PCNT (pericentrin)
- RAB23 (RAB23, member RAS oncogene family)
- RPS6KA3 (ribosomal protein S6 kinase A3)
- SALL1 (spalt like transcription factor 1)
- WHCR (Wolf-Hirschhorn syndrome)
